GO term: regulation of signaling
Species: Drosophila melanogaster
Database: Gene Ontology annotations
Description: Any process that modulates the frequency, rate or extent of a signaling process.
Identifier: GO:0023051
Parent terms: is a regulation of biological process
Regulates: regulates signaling
Child terms with annotated genes: regulation of receptor recycling (5); regulation of signal transduction (910); positive regulation of signaling (498); negative regulation of signaling (466); regulation of hormone secretion (20); regulation of Wnt protein secretion (8); regulation of trans-synaptic signaling (162)
Aspect: biological process
Further genes annotated only to more specific terms: 1047
Evidence codes: IEA electronic annotation

Genes annotated directly: involved in, IEA (8):
- Cbl (Cbl proto-oncogene)
- CG15286 (uncharacterized protein)
- CG31642 (uncharacterized protein)
- CG31835 (uncharacterized protein)
- CG3526 (uncharacterized protein)
- CG42585 (uncharacterized protein)
- Kcmf1 (Potassium channel modulatory factor 1)
- rdgA (retinal degeneration A)
